Transcription factor: HHEX (hematopoietically expressed homeobox)
Species: Homo sapiens
Database: ChEA3 tissue library, cervix
Content: genes co-expressed with the factor in samples of this tissue

Co-expressed genes (300):
SDHAF1, ALAS1, RNF113A, ADIPOR1, PIM2, AC009950.1, RPL23AP43, CUTC, CIMAP1C, RP11-608O8.2, GAL3ST1, CALML4, EIF2S2P5, CHIT1, ZNF815P, FRAT2, KLRG1, NLGN3, PRDX6, ZFP91-CNTF, CA5BP1, YBEY, CTB-50E14.5, MYOM1, RPL19,
ZG16B, UBL4A, PIERCE1, S100P, ZIC2, LPAR5, RAET1K, TOB1, ECE2, KCNH4, PEMT, AKAP8, FGF22, HEY1, PLAC1, DNAJA3, HOXC13, WARS2, RPP25, ALKBH4, MRPS26, RPP40, PLAAT3, C1QL1, WBP11,
CCNO, MATK, SNU13, SIX2, TEX36, ATP5MF-PTCD1, M6PR, DUSP9, MRPL10, GCHFR, MCIDAS, COX10, ZNF764, PHF23, HCCS, FAM24B, AC112497.1, MANF, MRPS34, DLX4, ATP6V1E2, GRM1, SMIM10, SSTR5, PRPS1,
ORAI1, SPR, MCAT, CDK5, P2RX5, B4GALT3, PDXP, ARAF, FXR2, RP11-156P1.2, RPL32, HSP90AA5P, CDPF1, C1QBP, TLX3, FBXL16, HNRNPCP1, FRAT1, ZNF653, TMEM143, GALR2, CIAO2B, TIMM17B, PRDM12, UBQLN4P1,
NDUFB11, MCRIP2P1, CHCHD4, C10orf90, GPKOW, HENMT1, SERPINF2, COL6A4P1, AC006011.4, EXOSC5, SLC35A2, RRP9, OTUD5, RASSF9, TXNDC11, TEAD4, ELK1, WIPI2, RP11-1012A1.4, SAC3D1, HEY2, OTX1, ALG3, FAAHP1, UBA52,
RPUSD2, CYP11A1, RP11-51F16.8, RP11-196G11.1, RPS16, TRPM2, WBP1LP2, PPME1, MESP1, ATP5MC2, CBX8, HMG20B, NFKBIL1, RPS19P3, RP11-561B11.2, BARX1, HINT2, PES1, EMC6, EFNA2, TM4SF1, MNX1, NOLC1, ZNF768, AMHR2,
BMP6, COA4, NDUFB4, NBPF25P, RTL8A, AFG2B, TEC, MRPL17, ZNRF2P1, MKRN2, RAB40C, BATF3, ZNF165, AC016717.1, FKBPL, MRPL34, DPH2, PARS2, EIF3D, SHPK, PSMC4, PODXL2, UBL7, PEX5, CDC34,
HSD17B10, HK2P1, LTBR, TTC9B, MIF, EIF3B, PAPSS2, SOX18, TXLNG, RPL27, RP13-128O4.3, CCDC51, RSL1D1, NR2F6, TESMIN, MRPS24, NOL3, LRRC23, RPL35, KRTAP5-1, SLC27A2, BORCS6, EVPLL, UTP14A, TESC,
RPL14, MRPL27, DDX54, RP11-681N23.1, C6orf136, MRM2, RTN4RL2, ITPKA, PLP2, OSBP2, SRRM5, PRICKLE3, ACYP1, VKORC1, CCDC124, TUFM, GADD45GIP1, PALMD, FOXA1, IDNK, ATP5F1D, ZNF296, CNPY3, P2RX6P, RP11-713H12.2,
COPRS, HYAL3, DDX23, GOLGA8UP, PAF1, SUV39H1, RP11-80H5.5, RP11-305M3.2, PA2G4, ATF4, SETD1A, LAGE3, RP11-697E2.7, METTL26, ENDOG, SUPV3L1, AC019181.3, DHRSX, SRM, TRAF6, UXT, HOXC10, SLC61A1, PTGES3L-AARSD1, ACTR5,
GPR75, RAD23A, AIMP2, AC125232.1, MSLNL, TRAP1, CCDC86, PYCR1, RP11-130L8.3, CTD-2349P21.1, MMP8, LRRC61, ELOB, KCNQ4, RPL23P10, HOXC11, CCDC22, SGMS1, NDUFB10, FOXF2, KRT83, AC004967.7, C19orf53, KRT10-AS1, GARIN5A,
DPCD, CFL1P5, ARRDC2, FCHO1, AC092570.3, MRPL49P1, SAMD10, SAMD1, CD55, LINC01556, PRDM10, COX5A, PSME3IP1, NPM1P14, COPS7A, RPL21P43, MEF2B, CCER2, RNF183, SERF2, GNMT, CCT2, RP11-214N15.5, MTCO1P53, PPP1R14D
